# HEXACHLOROETHANE

Organism: Homo sapiens
Source: DSigDB
Evidence: text mining of abstracts

Genes named with it (190):
- MMP9: PMID 21920349, 21920349, 22159600, 24307281, 24307281, 20206835
- TRPM2: PMID 19996109, 22159600, 21496341, 23595302, 22889670, 20711835
- POLD4: PMID 22371970, 22744884, 23197154, 20181055, 22342526, 19686810
- IL10: PMID 21297153, 20431405, 21270359, 21569380, 24033504, 22144540
- TYRP1: PMID 21425378, 21425378, 23673638, 21091281, 20736407, 21526197
- FGG (fibrinogen gamma chain): PMID 20348406, 20589319, 23492915, 21757653, 20386430, 23991173
- PF4V1: PMID 24730587, 21531587, 22829627, 21387085, 22163899, 23184821
- PTX3: PMID 22966213, 21677138, 21776288, 21700927, 23238795, 25014007
- PRRT2: PMID 23239877, 21645497, 19686810, 22881838, 21940635, 24140231
- ADAMTS13 (ADAM metallopeptidase with thrombospondin type 1 motif 13): PMID 22738354, 24075476, 22092160, 24679129, 20051060, 24500187
- IL1B: PMID 20431405, 23943085, 22384525, 22384525, 24617029, 20595651
- AWAT2: PMID 21569203, 20515471, 20875085, 20844573, 21347378, 21182236
- EDN1: PMID 21500250, 23101261, 21646006, 21646006, 19995356, 19995356
- P4HB: PMID 23276530, 23460613, 24040290, 19954227, 21320283, 23788140
- VCAM1: PMID 22520533, 21813059, 24755831, 20228023, 20539091, 24670521
- TBXAS1 (thromboxane A synthase 1): PMID 23473640, 21883417, 20807922, 22092869, 21325250, 21183368
- GGH: PMID 21339632, 24426209, 23937279, 20823455, 24372071, 22151005
- IL4: PMID 23418944, 23243236, 23433077, 21780542, 21961727, 20807596
- PLA2G7: PMID 25020496, 19936619, 21700927, 20080080, 20080080, 22204374
- PNPLA3: PMID 20019673, 22391060, 22593589, 22153806, 21343206, 21047463
- FEZF1: PMID 22249890, 21130897, 23499971, 22069746, 19835906, 22590946
- KNG1 (kininogen 1): PMID 21527472, 21527472, 24096571, 22423487, 20116351, 24319267
- CTSH (cathepsin H): PMID 22234330, 20466764, 24356958, 23125457, 20954802, 23813341
- HTL: PMID 22197896, 21186049, 22261575, 22261575, 22810463, 20869101
- DSTN: PMID 22223674, 24433274, 21900878, 22633222, 21137017, 20951486
- DLD: PMID 22024795, 23613156, 23213685, 23554029, 23037322, 21124955
- IL18: PMID 19363058, 20827258, 24242683, 24414074, 23377818, 21357189
- PLAU (plasminogen activator, urokinase): PMID 23259803, 21421502, 22112213, 22159564, 25097995, 19577588
- IRF6: PMID 25061708, 25020909, 21676865, 21946335, 22660227, 22983394
- HK1 (hexokinase 1): PMID 20442540, 20547553, 22352684, 20300193, 22008900, 20680316
- TTR: PMID 22891811, 22889670, 20876678, 20100644, 23232761, 22223674
- OTOR: PMID 21371576, 22203032, 22516429, 23609278, 22728069, 20117201
- CPB1: PMID 20133450, 21576992, 22233480, 20402166, 21078613, 24958246
- FGL2: PMID 21750671, 21750671, 24717224, 23127799, 23127799, 21756857
- F9 (coagulation factor IX): PMID 21215609, 19933239, 20061337, 19850336, 24040767, 24752644
- BTF3P11: PMID 23750431, 21486111, 21539822, 20128863, 23046763, 22012208
- IGFBP1 (insulin like growth factor binding protein 1): PMID 21521322, 21339632, 21339632, 22438892, 22438892, 22128804
- PHETA1: PMID 23035976, 20445005, 22356682, 23906484, 21953462, 20688632
- SYF2: PMID 23264551, 22159600, 21506097, 22661643, 21278075, 24993595
- VEGFA: PMID 19683801, 20704556, 23891519, 23891519, 22126916, 22665163
- IL2: PMID 20586548, 24033504, 23194937, 21446096, 20966396, 25050993
- FGA: PMID 24937656, 20533267, 23991173, 20450789, 23740095, 22639050
- CAD: PMID 23578356, 21646006, 23892955, 23866515, 23046637, 19278741
- FGF13: PMID 21954088, 21209420, 23413231, 20575690, 21901987, 20136400
- ITGB2: PMID 24145002, 22342352, 20407037, 20188705, 24239757, 20448241
- PLA2G1B: PMID 22668865, 21152190, 24349704, 23385358, 23727490, 19224930
- PLG: PMID 19853574, 20675912, 21781255, 21806028, 20414406, 22487025
- PRDX2: PMID 24818165, 21787173, 22482832, 23264598, 21388249, 22701130
- PGP: PMID 21426764, 21492181, 22949031, 20701459, 22087841, 23358197
- MTR: PMID 23692923, 23643808, 21165693, 25098164, 24528486, 23175390
- CYREN: PMID 20957383, 20368066, 23466736, 21169614, 21146506, 24399375
- GTF2A1L (general transcription factor IIA subunit 1 like): PMID 20575543, 20038174, 23465926, 21155546, 20883009, 21322223
- GPX3: PMID 20946167, 20946167, 21137017, 21137017, 22276806, 23675242
- IL27: PMID 20870942, 24009538, 21056009, 24583150, 21530487, 23418944
- RHO: PMID 20186280, 20543753, 20102350, 22778479, 21529953, 21763675
- HBB (hemoglobin subunit beta): PMID 24732608, 20648897, 22182886, 22491557, 22356311, 24998109
- ACE: PMID 22040882, 22314345, 22045153, 20517677, 20535834, 21340022
- ATXN3: PMID 21944629, 22193919, 24746493, 22163899, 23600050, 23276942
- ZNF160: PMID 24596033, 23888434, 22321862, 22726099, 22980722, 24762279
- GP6: PMID 21937733, 20651232, 23030445, 22988088, 22325269, 22812584
- OPTN: PMID 20087632, 20448241, 20448241, 21677138, 22624038, 22891819
- SLC25A10 (solute carrier family 25 member 10): PMID 22781803, 24728139, 23371042, 24815871, 20165714, 19705256
- SELE: PMID 24607674, 20595419, 19874636, 24807299, 23793684, 23711081
- HSD17B4: PMID 21805001, 21805001, 20215704, 23639076, 20736407, 24433274
- GPX1 (glutathione peroxidase 1): PMID 21364304, 20888331, 21074230, 23646720, 20734322, 22783714
- TLR4: PMID 23950537, 23950537, 23171961, 23673638, 24661950, 21734641
- MMRN1: PMID 20629021, 24303899, 23487783, 24466284, 20537384, 24294359
- APOA4: PMID 24708841, 23906492, 23906492, 23338533, 23338533, 24195275
- TNFRSF1A: PMID 24190360, 24303082, 23416064, 20002787, 23467205, 23332012
- CD8A: PMID 20623383, 21762279, 22959587, 21161619, 20649947, 20876456
- GP1BA: PMID 23257923, 22334522, 22952951, 21800004, 22035358, 21530487
- PRL (prolactin): PMID 23570413, 20371969, 21521343, 22209935, 25033587, 23756783
- POTEF: PMID 21081699, 19936619, 23586391, 20670372, 23937279, 19996090
- PLAT: PMID 20133450, 21940973, 24548399, 23899656, 20806125, 20123226
- MUC16: PMID 22413879, 22852778, 22445206, 23266651, 22394005, 24364468
- EMCN (endomucin): PMID 21192254, 21209420, 19845502, 23754612, 20608041, 23315163
- RETN: PMID 20694300, 22593589, 23755138, 23329137, 24048389, 22327350
- LDHA: PMID 19850334, 19945746, 20554322, 23820276, 23536321, 20232106
- IL6R: PMID 22483707, 21357189, 21357189, 22421339, 22421339, 20186139
- NAMPT: PMID 21963513, 19834878, 24409659, 21735058, 20724652, 23894240
- PTH: PMID 20947626, 21193927, 22822092, 23879619, 20349428, 21764239
- COX8C: PMID 23422342, 23496906, 22115607, 23270906, 20976270, 23663247
- EGF (epidermal growth factor): PMID 21445654, 25061506, 23929305, 22308022, 21137017, 20412527
- VASP: PMID 20880258, 23909451, 22535315, 23023375, 24576258, 19996090
- CD34: PMID 20227343, 24188156, 19825915, 22271903, 24313545, 22540071
- TAT: PMID 21287673, 23745308, 24807299, 22168142, 20507587, 21445833
- ENO1: PMID 21805157, 21506097, 22124123, 20039432, 23861404, 24709319
- ASPA: PMID 20939050, 24889399, 22253322, 21918806, 24348255, 23089609
- SLC7A1: PMID 20721871, 22466534, 20888331, 20218907, 23035976, 21074230
- VWF: PMID 20003046, 22516083, 23788975, 21035361, 21722325, 24049332
- IGLL1 (immunoglobulin lambda like polypeptide 1): PMID 23701042, 22623627, 24909805, 24698239, 20398433, 23866515
- CEACAM3 (CEA cell adhesion molecule 3): PMID 22852778, 25024612, 20583444, 20809424, 23943085, 23612884
- NDUFA2: PMID 24691204, 21800004, 20555430, 22592585, 21808137, 24500811
- F7: PMID 20884191, 23825886, 20651279, 23270906, 23733488, 24382103
- MCL1: PMID 20198250, 21531587, 23123162, 22437641, 23994978, 21388252
- GCK: PMID 24435840, 21835498, 23314541, 23671009, 23130841, 22898989
- C4A: PMID 20100644, 23391268, 23391268, 22911815, 23721930, 22291192
- CHDH: PMID 19874636, 22391060, 20073117, 22528135, 19700161, 20430502
- CCL5: PMID 22149451, 21893184, 21810928, 21029357, 24364468, 20064101
- DDR2: PMID 22981529, 21792832, 23310951, 24215408, 24300854, 21278075
- SERPINA1: PMID 23470167, 20711835, 23648095, 23707368, 23276942, 24374119
- VIM: PMID 22467927, 23505239, 22580581, 21792832, 23310951, 24215408
- MMP2: PMID 20827258, 20537384, 22012208, 20149706, 20886179, 21873945
- FGF23: PMID 22554719, 22554719, 23750431, 21193927, 22822092, 22822092
- FN1: PMID 20065030, 21775960, 21294955, 21569203, 22092763, 23359512
- DUSP8: PMID 22100981, 20723301, 20562109, 24844962, 22116617, 20363746
- IGLL3P (immunoglobulin lambda like polypeptide 3, pseudogene): PMID 24121497, 24201089, 23755138, 22240756, 22952951, 21287501
- CP: PMID 21291874, 19996109, 19834873, 23345563, 21940118, 22896034
- FCGRT (Fc gamma receptor and transporter): PMID 20413306, 20116351, 23343498, 20806111, 20557135, 20033858
- TGM4: PMID 21806028, 22804740, 21166647, 22397628, 23305734, 20586921
- APOA1: PMID 22803428, 22223674, 22783714, 24433274, 21156217, 21316934
- SERPINB2: PMID 20092665, 20950841, 21465614, 24382103, 24824291, 24824291
- TNF: PMID 24231719, 21133645, 22241639, 19363058, 21246800, 21246800
- HMOX1 (heme oxygenase 1): PMID 23433077, 22168142, 22168142, 23509745, 23509745, 23039904
- DECR1: PMID 22371970, 22640231, 22301467, 24895121, 21593737, 20065151
- CEACAM1: PMID 22665163, 22871641, 23750431, 23593534, 24186590, 19798460
- TGM2: PMID 19943187, 19943187, 20880254, 20586921, 20869111, 20869111
- MAPK3: PMID 22015768, 22309049, 21530487, 20508901, 22128142, 21478153
- WDTC1: PMID 19903699, 20236714, 24058917, 20877907, 20673969, 22370973
- SFTPD: PMID 23762888, 22427534, 23144326, 23144326, 23144326, 20528258
- CST3: PMID 19940465, 21600172, 20516698, 20827258, 22291802, 24384771
- F5: PMID 21103660, 20182352, 20182352, 22940058, 21537162, 21818732
- KRT6B: PMID 23065544, 23909451, 22935745, 21537162, 21238936, 24804362
- DIANPH: PMID 21150223, 23314541, 19605553, 21189694, 24300485, 24300485
- CFB: PMID 25033379, 24709319, 25058324, 22546489, 23039904, 24889044
- NRG1: PMID 19878090, 21805445, 20971949, 21757718, 23391268, 24389406
- DR1: PMID 24489141, 23505239, 19920092, 23958703, 24589748, 22661643
- PPARG: PMID 24730587, 19811766, 23946111, 24424154, 20575690, 23184821
- LYZ: PMID 21256721, 22807149, 22665019, 20554165, 20534188, 19811821
- ALB: PMID 21657213, 22112496, 22214687, 20817490, 24095988, 24004348
- ABCA1: PMID 22899962, 23197154, 22761953, 24458711, 24263023, 22035022
- HSD11B1: PMID 23435512, 20414045, 21457070, 23177973, 21607703, 21537173
- IL6: PMID 24224425, 24224425, 22253320, 22744672, 23584328, 23953347
- TFRC: PMID 22669259, 23909451, 21238936, 24576258, 22781741, 22781741
- AURKB: PMID 23197154, 20224042, 21763675, 23444402, 22119538, 22119538
- THBS1: PMID 21143024, 22827780, 22268819, 19631653, 20607353, 24443019
- ITGAL: PMID 19811766, 20188705, 23125457, 20181055, 21233413, 21808137
- ACSM3: PMID 24679129, 21676865, 23328604, 20337657, 24500811, 19710094
- CXXC1: PMID 20935448, 20869111, 20929856, 23750431, 21539822, 20445005
- RRBP1: PMID 21177722, 24033960, 24029856, 23216838, 23058866, 23473642
- FABP6: PMID 21109498, 24175064, 24378304, 21526886, 20038804, 21454453
- ARCN1: PMID 21659433, 22118987, 24438094, 22370978, 20463770, 22758397
- RAC1: PMID 19936619, 21757621, 21884615, 21789221, 22975681, 19996090
- CD40LG: PMID 22843202, 22981831, 22634603, 24819636, 22525348, 20484885
- SLC25A20: PMID 20600651, 21057701, 20025644, 23435396, 20589324, 22431676
- CCL4L2: PMID 20880528, 21800004, 21622971, 20038715, 22447003, 21356363
- FGB: PMID 21757653, 23991173, 23740095, 23414568, 20570858, 23220916
- TM9SF1 (transmembrane 9 superfamily member 1): PMID 20731444, 24967889, 20218907, 21330442, 20042236, 22482832
- SLC25A16 (solute carrier family 25 member 16): PMID 22241533, 20557060, 24167100, 21391676, 20381553, 24489141
- IL1R1: PMID 23375935, 23375935, 21357189, 24458711, 19608588, 20978265
- NAAA: PMID 24022807, 23614333, 20554322, 23043289, 23205047, 23200643
- INS: PMID 20035373, 21465614, 19857608, 20477721, 23415619, 22719251
- USO1 (USO1 vesicle transport factor): PMID 23277719, 24037021, 22315094, 20339969, 20156077, 23052625
- TRAPPC9: PMID 24743355, 20442889, 24503292, 21093225, 23069586, 23298581
- SAA1: PMID 20972900, 21940118, 23314541, 24840443, 24048389, 21124955
- EPHB2: PMID 22899962, 23029147, 22342526, 20858220, 24196231, 20695481
- SERPINA5: PMID 20382776, 23813341, 23827698, 21080031, 24530116, 21870702
- PRG4: PMID 22024107, 22069101, 22952951, 23509158, 21143024, 20036902
- PRSS3: PMID 20610181, 19903699, 19931298, 23151086, 22843989, 24292153
- CSN2: PMID 22224061, 24895632, 24533437, 21961566, 22459814, 22459814
- EFEMP2 (EGF-like fibulin extracellular matrix protein 2): PMID 20736390, 21165693, 21506097, 20375621, 24167262, 23280233
- AFP: PMID 25024612, 24659894, 19877180, 22057150, 22394005, 22966896
- MTHFR: PMID 22555756, 22238965, 25089140, 24584518, 24640667, 20400894
- MMP24: PMID 19732785, 21933678, 21130897, 22975266, 23762636, 25077367
- F3: PMID 23793973, 23708275, 20458152, 21439811, 20645484, 21465974
- ASRGL1: PMID 23099335, 23364346, 23676650, 22227959, 22776112, 24382185
- ATP8A2: PMID 24199461, 23786004, 25016740, 22490475, 22899962, 23493183
- SHBG: PMID 24030512, 22642405, 20826261, 23639076, 23592222, 22207707
- CD63: PMID 23721299, 19640571, 22624015, 22271903, 21829057, 20955404
- HP: PMID 20817897, 21757859, 24636940, 23345563, 24570173, 22296939
- VTN: PMID 20554165, 20068569, 23849937, 20654724, 20491638, 22445430
- TLR2: PMID 21734641, 19887845, 20038715, 24331207, 22237295, 24385016
- LEP: PMID 24418385, 19781705, 20019673, 22570768, 21815273, 23985811
- CD4: PMID 21996054, 20623383, 23945892, 20032018, 21762279, 24691204
- EREG: PMID 23125391, 22306189, 21857951, 23682624, 21441551, 24466548
- RAPGEF5: PMID 20966127, 19825920, 21726916, 21744737, 23458774, 22560844
- SOD1: PMID 21396765, 20846521, 21947799, 23644928, 24690216, 23344094
- ACKR5: PMID 20232106, 20869757, 23891515, 20539091, 21569380, 21569380
- TFF3: PMID 21194181, 21287673, 23772285, 20671654, 21619612, 20593110
- F8 (coagulation factor VIII): PMID 20705332, 20229680, 20070616, 22366587, 22348748, 22332961
- MPO: PMID 19932514, 21133645, 23254594, 21030239, 23065544, 23971214
- GGT2P: PMID 21726910, 21418884, 20185621, 23607184, 21200101, 24361129
- ICAM1: PMID 22102899, 20803088, 22160267, 22160267, 20407037, 23254594
- MMEL1: PMID 21722325, 22024107, 22100981, 21109498, 24248552, 19846210
- PITX1: PMID 21602602, 20664819, 23125391, 22841134, 23547816, 23584328
- F2RL3 (F2R like thrombin or trypsin receptor 3): PMID 22325269, 23349704, 21057701, 20216991, 19996090, 19954432
- PPP1R1C: PMID 20552613, 23433583, 24640667, 23154383, 21466598, 21866301
- PLXNA3: PMID 22893324, 22491608, 21482008, 22086509, 20423919, 21426764
- SLC17A5: PMID 21962741, 22776112, 21362256, 23726751, 21756857, 24182810
- AGT: PMID 22040882, 24168445, 22570525, 23276942, 23721930, 23386129
